# POU2AF1 (POU class 2 homeobox associating factor 1)

Organism: Homo sapiens
Source: ChEA3 tissue library, hematopoietic
Content: genes co-expressed with the factor in samples of this tissue

Co-expressed genes (300):
IKZF3 SCD5 NEB FAM47E-STBD1 OR7D2 RPAP2 MRPS5 PEX26 IGHM FRK ZNF471 DISP2 KIAA1328 MIPOL1 NOPCHAP1 INTU KLHL14 ADAMTSL3 PAX5 SMIM12 CD79A FAM228B NIBAN3 ZNF556 COL9A1
BACH2 FBXO48 NEGR1 SPIB KCNJ6 ABCD1P2 FGF13 RP11-536C10.3 LOC440461 CCDC13 SYVN1 WDPCP CD22 LASP1NB SULT1C5P CYP3A5 CSMD2 NR1I3 KCNB1 SULT1B1 DTX1 IGLJ6 CNTNAP3B CHST12 LTO1
SBK1 FCRL5 FAAP24 NDP IGLL5 TPH2 ZYG11A CDC20B BCL7A IGHVII-30-43 BCAS4 CCDC90B FADS3 TCF3 AEBP1 C2orf81 ZC3H12D TTC39B PDE10A PCDHGA6 TEX9 ADGRF1 KCNV1 SSTR2 AC008686.1
PKD1L2 PFN1P6 COL19A1 HS3ST1 C4orf36 RP11-14I2.2 RP11-286N22.8 CSPG4P12 SCNN1B RP4-668E10.2 HNRNPA1P54 RGSL1 MT1P1 RP11-441G8.1 LIMK1 SDCBP2P1 SYTL2 IGLC1 NECTIN4-AS1 SLITRK2 PAICSP3 CACNA1A HTR6 KRT8P30 DCAF13P2
PDYN SIT1 EMP2 FCRL1 EFCAB9 INMT FBXO15 RP11-804M7.1 PITPNM2 CHAF1B RP11-944L7.6 MYORG ZNF554 PLEKHG1 CATIP NPAS3 RP11-687F6.4 TMEM106B TCL1A PDE6A OR51H1 CYP4F11 HNRNPA3P6 ASH2LP1 ARHGAP28
AWAT2 YIPF4 IGLV2-14 PKP2 ZNF506 AMN1 URAHP TMEM212 CCDC30 ADAM32 ZNF519 SLC35E3 TMEM45A RP11-113I24.1 SRRM4 SLC38A7 CD19 ADAMTS4 CDKL5 ARB2BP SHC4 NME7 REXO1L1P AC008264.4 RCSD1
ZNF429 LRRC57 AC006509.7 ZFYVE16 SLC22A25 AC156455.2 MYOM3 PARP15 UGT2B17 RP5-1063M23.3 DLX6 RP5-1174J21.1 PATE4 IGLV2-11 KRASP1 AHDC1 ABAT ABCA9 USHBP1 FCRL2 CD72 FSIP2 CAMK2B CASP16P TOGARAM2
SHISA9 IYD RDH16 ZNF486 ATP10B IGHVII-30-1 HIP1R OFD1P1Y IL23R DMWD KLRD1 PKNOX1 RUBCNL TFPI TRIM73 KSR2 CATSPERB SPATA4 CT47A12 ECHDC2 MGAT4C CD28 RPL36AP51 RP11-111M22.2 SYNPO2L
UTS2R KYNU MIXL1 CCR6 PRKCG WTIP KCNN3 ATXN3 UNC80 COLEC12 NEUROD2 NLRP7 TXNDC15 FMN2 DENND2C CLN5 SH2D3A RP11-407A16.1 TNFRSF13B GHR IGKV2OR2-10 HLA-DQA1 MZB1 MTRFR AAK1
TNFRSF19 CFAP54 STAP2 DNAI4 CYB561A3 ANKRD36BP2 TNFRSF13C TLCD2 TRIM4 ODF2L C8orf34 UGGT2 SLC19A3 SPTLC3 ZBTB8B BNC2 RP11-760D2.7 VGLL3 TNFRSF9 ZNF571 STK3 TMEM182 AGMO GDA CCDC125
EFCAB12 NTRK3 HINFP ICOSLG RP5-1052M9.1 FLRT2 KIF6 TSLIG3C AC108938.5 RP11-616L12.4 CCBE1 GNG7 NEK8 RIMS2 ZC3H11D TNFRSF17 ALG1L15P USP8 MYO10 SAG CECR2 TBC1D27P RP11-402K9.1 LY9 RP11-307A17.2
DACT3 CYB5R4 ERBB2 WNT9B RASAL1 AMFR SCRG1 CTD-2218K11.3 DMD GREB1 NUGGC TRIM72 NALCN SLC9A4 TSHZ2 DUX4L19 RP11-333E13.4 HCAR1 EFHC1 UBE2QL1 PXYLP1 SYT12 NAV3 IGLV3-7 MYO15A
